# normal protein localization to medial cortex septin ring during vegetative growth

Organism: Schizosaccharomyces pombe
Source: PomBase single-locus phenotype annotations

A cell phenotype observed in the vegetative growth phase of the life cycle in which the localization of a protein to the septin ring at the medial cortex is normal (i.e. indistinguishable from wild type).

Genes whose perturbation gives this phenotype (3):
- mid2 (septin ring organizing protein): mid2delta (deletion, microscopy) PMID:12654901
- ace2 (DNA-binding transcription factor Ace2): ace2+ (wild_type, Overexpression, microscopy) PMID:16317047
- mob1 (Sid2-Mob1 kinase complex regulatory subunit Mob1): mob1delta (deletion, microscopy) PMID:10769201

Identifier: FYPO:0007028
Synonyms: normal protein localisation to medial cortex septin ring during vegetative growth
Parent terms: is a normal protein localization during vegetative growth
